Disease: Diamond-Blackfan anemia 3
Species: Mus musculus
Database: Alliance of Genome Resources disease annotations
Description: A Diamond-Blackfan anemia that has material basis in heterozygous mutation in the RPS24 gene on chromosome 10q22.3.
Identifier: DOID:0111887
Synonyms: DBA3; RPS24-RELATED CONDITION; RPS24-related Diamond-Blackfan anemia
Parent terms: is a autosomal dominant disease; is a Diamond-Blackfan anemia
Evidence codes: IEA electronic annotation

Associated genes (1):
- Rps24 (ribosomal protein S24): implicated via orthology, IEA based on RPS24 (Hsa)
